Organism: Homo sapiens
Source: ChEA3 tissue library, endocrine glands
Content: genes co-expressed with the factor in samples of this tissue

Co-expressed genes (300):
CPZ BAIAP2 BCL2A1 THEMIS2 MOB3C CYBA PNPLA2 XAB2 OGFR RARG LITAF INF2 MAP3K11 MIB2 MOB2 GRK2 PLCG1 TRPC4AP SLC17A9 TENT4A CDC25B ARFGAP1 GMEB2 TAMALIN EML3
ANGPTL2 DVL1 KLF2 ARID5A HAPLN3 NLRP1 ACP5 HLA-E FGR ITGB7 TFF2 KLHL17 LGI4 EHBP1L1 PHF1 KCNAB2 CYP4F12 GSDMD FMNL3 RTEL1-TNFRSF6B NIPAL4 TSPAN4 ACSL5 UBA7 MUS81
MAML2 GPR78 TLE3 APOL3 CRIP1 MYO9B DOK5 MST1R HLA-DMA SYS1 JUNB TIMP2 VASN UBALD2 LPXN TUT1 TNFAIP3 PARP10 CTU1 NCOA3 CEBPB RALY FOXL1 SKI CD81
TBC1D10C SLFNL1 SPANXD LVRN CSN1S1 DHX34 PLEKHG5 ARAP3 POU2F2 PPP1R12C COLEC10 ABHD17A CRIP2 HTRA1 PLEKHO2 IFNGR1 CCDC85B MAGEB1 SPANXC IL13RA2 COL7A1 AC005336.4 MAPK8IP3 ZNF335 SPANXB1
GNA15 GAPT ABTB1 AKAP8L RASAL3 MMP3 FTSJ1 TMEM176B MYEOV MAP3K3 MACROH2A1 MAGEC3 CCN1 COL16A1 DUSP4 SLCO1C1 NOTCH1 ADAM15 SLC7A6OS MRC2 PLXNA3 CLASRP STATH CLCN7 CTD-2010I16.1
MMP13 E4F1 TNK2 ARRDC2 OR4Q1P ZDHHC18 SMAD7 CDA PFKL PXDC1 ZNF296 DKK3 UNC93B1 TCF3 SMAD3 CALCOCO1 AIP RNF19B CIMAP1B SP1 ADAMTS1 CLDN14 PARP12 PLEKHM2 RUNX1
CNOT12 SPANXA1 SPANXA2 CCR7 COXFA4L3 MMP1 RP11-697E23.1 MKNK2 PKD1 ZNF692 NAA11 NLRP10 ENGASE PALM2AKAP2 VAC14 CSN3 PPM1M ME3 PMEPA1 CASP4 RARA NR1D1 ABHD16B ZNF76 SPI1
NR1D2 AC171558.2 HYI HAUS6P2 LHX1 TNRC18P1 NAPRT SART1 TBC1D9 AJAP1 ARL14EPL ADA FCHSD1 DLGAP4 HBEGF C19orf33 NFKB2 DNAH1 DNHD1 IL4I1 NUP98 S100A6 SLC5A4 SYMPK TIE1
PXMP2 FHOD1 FAM193B UGT1A10 KRT34 AGRN DRAP1 CNTNAP1 AMTN PLCH2 AC171558.3 FBRS RP11-294C11.7 SAXO4 CORO1A GRINA CNOT3 MAP3K6 RPLP2 ARHGAP27 PDE7B CBLB RESF1 HR ADPGK
SPRY4 CCDC144NL RP11-294C11.8 LINC00431 PHRF1 DOCK6 TAF6L DTX3 NID2 SF1 RNF44 MID1 CDCP1 HLA-DOB ASXL1 RP11-294C11.1 INSYN2B COL6A2 NAPSB IGHV1OR15-6 DKK1 RP11-193H5.2 PELI1 FDCSP GFPT2
PLEKHA7 CPSF7 INO80B ITPRID2 TP53TG5 CD3D MAPKAPK2 ATG16L1 BASP1 SGCZ TPCN1 RGS14 LONRF2P1 CTD-2287O16.3 ZAP70 SH3RF2 PSG3 MAT2A MPP3 EVL ZNF628 CTAG2 ZBTB48 CNNM4 SEMA6C
CYP4F11 RASA3 RP11-693N9.2 MGAT4B ARHGAP30 RELA CPNE5 PRPF6 DDX43P1 NF1P6 SLC6A15 DGKZ PABPN1 TMED3 SF3A2 KDM6B SPATA31C2 HCG4B RTEL1 CCNL2 TARDBPP1 OR11J2P MEF2B AGPAT2 RP11-496I2.5

Transcription factor: IRF7 (interferon regulatory factor 7)
